# 19749798-TableS3

Organism: Homo sapiens
Source: Harmonizome dataset GeneSigDB Published Gene Signatures
Set type: PubMedID
Association: gene-PubMedID associations by PubMedID of publication reporting gene signature
Measurement: association by data aggregation

Genes (40):
- OCRL (OCRL inositol polyphosphate-5-phosphatase)
- RAB5A (RAB5A, member RAS oncogene family)
- LMNB1 (lamin B1)
- AP1AR (adaptor related protein complex 1 associated regulatory protein)
- MIA2 (MIA SH3 domain ER export factor 2)
- BBOF1 (basal body orientation factor 1)
- PRDM1 (PR/SET domain 1)
- ZNF19 (zinc finger protein 19)
- CDKL5 (cyclin dependent kinase like 5)
- TP53 (tumor protein p53)
- PHLDA1 (pleckstrin homology like domain family A member 1)
- GORASP2 (golgi reassembly stacking protein 2)
- MED12 (mediator complex subunit 12)
- ZCCHC2 (zinc finger CCHC-type containing 2)
- CHGB (chromogranin B)
- ZC3H13 (zinc finger CCCH-type containing 13)
- WDR82 (WD repeat domain 82)
- H1-5 (H1.5 linker histone, cluster member)
- JAK1 (Janus kinase 1)
- UPP1 (uridine phosphorylase 1)
- PIF1 (PIF1 5'-to-3' DNA helicase)
- SLC16A6 (solute carrier family 16 member 6)
- PCYOX1 (prenylcysteine oxidase 1)
- TTC7B (tetratricopeptide repeat domain 7B)
- RHOT1 (ras homolog family member T1)
- APBB3 (amyloid beta precursor protein binding family B member 3)
- CTAGE8 (CTAGE family member 8)
- SLC25A21 (solute carrier family 25 member 21)
- CTAGE1 (cutaneous T cell lymphoma-associated antigen 1)
- PML (PML nuclear body scaffold)
- CTAGE4 (CTAGE family member 4)
- LMAN1 (lectin, mannose binding 1)
- SERINC2 (serine incorporator 2)
- BRICD5 (BRICHOS domain containing 5)
- ANKHD1-EIF4EBP3 (ANKHD1-EIF4EBP3 readthrough)
- CITED4 (Cbp/p300 interacting transactivator with ED-rich tail 4)
- BZW1 (basic leucine zipper and W2 domains 1)
- CHMP3 (charged multivesicular body protein 3)
- SAFB (scaffold attachment factor B)
- EGFR (epidermal growth factor receptor)

Study: PMID:19749798
Link: http://genesigdb.org/genesigdb/signaturedetail.jsp?signatureId=19749798-TableS3
